Organism: Homo sapiens
Source: Harmonizome dataset GeneRIF Biological Term Annotations
Set type: biological term
Association: gene-biological term associations from literature-supported statements describing functions of genes
Measurement: association by literature curation

Genes (230):
SPP1, FLT1, PROCR, SLC40A1, SUPT3H, TIMP1, NPM1, F13A1, PABPC1, CSN3, APOC2, ANXA5, ID1, PLAT, SERTAD1, PCSK9, DRD4, TPH1, RRP8, MTHFR, HLA-DRB1, CYP19A1, BRCA1, PGR, TNF,
NR3C1, HRAS, FNDC5, SDHB, NUMA1, RUNX2, FMR1, PDIA2, BMP6, CBS, SLC2A1, VEGFA, NUCLEOLIN, GJA1, ABCE1, PCNA, XPO1, TRIM36, NPPB, HINT1, ASF1A, ACE, TGFA, AKAP9, ITGA4,
IGFBP3, CCL5, CREBBP, MAPK3, SFTPB, HMGB1, IL4, CRYBB2, SIGLEC6, HSD11B2, SPIN1, IL27, CCL3L1, CDK2, HTRA2, MMP14, BLM, DRD2, TNFAIP3, PRKAR1A, APC, IL6, FAAH, PRKAA1, DTL,
ERG, CBL, PAX3, ADRB2, COX17, BMP3, SEPTIN2, BACE1, ID3, FGF8, ADIPOQ, TGFB1, IGFBP2, FLT3, GHRL, ERRFI1, GFAP, CRP, UCP2, ATM, CYP2C9, MMP2, SST, PTH, CCL2,
MEFV, ADAMTS13, RGS4, CDH2, CCL3L3, MMP8, DNAJA3, OGDH, AIP, TSHR, AKR1C3, CRYBA1, LMO3, FGF1, IL27RA, ASXL1, SULT1A3, FTO, LEPR, RB1, ENG, LOX, IL13, POR, AHSG,
ATP7B, PRDM9, PAX7, SERPINE1, CHUK, MYH9, EIF4E, LDLR, KLK6, PTTG1, AGTR2, TPMT, MMP9, NEDD9, SULT2A1, COMP, HFE, APOA5, AHSP, MAPK1, SNAP23, TIMP2, CRYBB1, COL1A1, CCL3,
VCAN, AKT1, ENO1, BGLAP, E2F1, UCHL1, ANGPT2, MAP2K2, GLRX2, PRKAG2, COMT, GDF6, APOA1, VWF, AMH, COX17P1, CYP3A7, HSPA5, ABCG1, GH1, TREX1, DCN, TG, IDH1, HAMP,
RAD51B, UVRAG, TPX2, WNT4, CCR5, STS, HSPA9, KDR, ABCA1, PTHLH, FHIT, F2R, TAS2R38, RAB4A, TSPO, CYP2C19, UBE2C, TNFRSF11B, EDN2, CDKN1A, ATP7A, MCM3, CCND1, BRCA2, HAVCR1,
IL10, ILDR1, SLC6A4, KCNQ1, MICA, LEP, CYP21A2, ICAM1, HTATIP2, TDG, FAF2, CX3CL1, IL1B, ABCG4, IL5, VDR, BGN, BCHE, STK11, ADD1, PLAC8, MIR378A, CDC20, IGF1, SIRT1,
NOG, DCTN4, AS3MT, SH2B1, OPA1

Gene list: excess
